Organism: Candida dubliniensis CD36
Source: Gene Ontology annotations
Aspect: biological process
Evidence codes: IEA electronic annotation

Genes annotated directly (3):
- DFR1 (dihydrofolate reductase): acts upstream of or within, IEA
- SHM1: acts upstream of or within, IEA
- SHM2: acts upstream of or within, IEA

GO term: glycine biosynthetic process
The chemical reactions and pathways resulting in the formation of glycine, aminoethanoic acid.
Identifier: GO:0006545
Synonyms: glycine anabolism; glycine biosynthesis; glycine formation; glycine synthesis
Parent terms: is a glycine metabolic process; is a serine family amino acid biosynthetic process; is a proteinogenic amino acid biosynthetic process
